GO term: aldehyde metabolic process
Species: Candida dubliniensis CD36
Database: Gene Ontology annotations
Description: The chemical reactions and pathways involving aldehydes, any organic compound with the formula R-CH=O, as carried out by individual cells.
Identifier: GO:0006081
Synonyms: aldehyde metabolism; alkanal metabolic process; alkanal metabolism
Parent terms: is a metabolic process
Child terms with annotated genes: glyceraldehyde-3-phosphate metabolic process (1); pyridoxal metabolic process (1); pyridoxal 5'-phosphate metabolic process (4); aldehyde biosynthetic process (5)
Aspect: biological process
Evidence codes: IEA electronic annotation

Genes annotated directly (1):
- CD36_71830 (uncharacterized protein): acts upstream of or within, IEA

Further genes annotated to more specific terms (6):
- SNZ1 (pyridoxine biosynthesis protein)
- SNO1 (putative pyridoxal 5'-phosphate synthase)
- BUD16 (putative pyridoxal kinase)
- RKI1 (ribose-5-phosphate isomerase)
- CD36_61840 (putative pyridoxal kinase)
- CD36_34520 (pyridoxine 4-dehydrogenase)
